Sinensetin
Homo sapiens, DSigDB

Evidence: PubChem bioassay activity

Targets (2):
- MEN1 (menin 1): Potency 25.1189 uM
- KMT2A (lysine methyltransferase 2A): Potency 25.1189 uM
